GO term: actin filament bundle
Species: Xenopus tropicalis
Database: Gene Ontology annotations
Description: An assembly of actin filaments that are on the same axis but may be oriented with the same or opposite polarities and may be packed with different levels of tightness.
Identifier: GO:0032432
Parent terms: is a cellular anatomical structure; part of actin cytoskeleton
Child terms with annotated genes: contractile actin filament bundle (27)
Aspect: cellular component
Evidence codes: IBA biological aspect of ancestor

Genes annotated directly: is active in, IBA (6):
- lcp1 (lymphocyte cytosolic protein 1 (L-plastin))
- marcks (myristoylated alanine-rich protein kinase C substrate)
- pls1 (plastin 1)
- pls3 (plastin 3)
- rflna (refilin A)
- rflnb (refilin B)

Further genes annotated to more specific terms (27):
pdlim5, dst, fhl3, acta1, pdlim1, pdlim3, pdlim4, dixdc1, actn1, gas2l1, daam1, xirp1, dctn4, myl9, ldb3, xirp2, afap1, lpp, gas2l2, fam107a, evl, palld, fblim1, ablim1, ablim3,
limch1, zyx
